Organism: Homo sapiens
Source: miEAA, miRPathDB Reactome mature

microRNAs (1):
hsa-miR-4313

microRNA set: Role of second messengers in netrin-1 signaling
